# HP_EXERCISE_INDUCED_RHABDOMYOLYSIS

Organism: Homo sapiens
Source: MSigDB 2026.2.Hs, Human Phenotype Ontology

Exercise-induced rhabdomyolysis. Rhabdomyolysis induced by exercise. [https://orcid.org/0000-0002-0736-9199]

Members (8):
ALDOA ATP2A2 CACNA1S ACADVL ENO3 RYR1 PYGM LDHA

Exact source: HP:0009045
